Organism: Aspergillus nidulans FGSC A4
Source: Gene Ontology annotations
Aspect: biological process
Evidence codes: IEA electronic annotation

Genes annotated directly (1):
- ino80 (chromatin-remodeling ATPase INO80): involved in, IEA

Further genes annotated to more specific terms (6):
ANIA_07742 ANIA_09436 ANIA_00103 ANIA_03450 ANIA_10253 ANIA_01779

GO term: positive regulation of DNA metabolic process
Any process that activates or increases the frequency, rate or extent of the chemical reactions and pathways involving DNA.
Identifier: GO:0051054
Synonyms: positive regulation of DNA metabolism; up regulation of DNA metabolic process; up-regulation of DNA metabolic process; upregulation of DNA metabolic process
Parent terms: is a positive regulation of macromolecule metabolic process; is a regulation of DNA metabolic process
Regulates: positively regulates DNA metabolic process
Child terms with annotated genes: positive regulation of DNA repair (2); positive regulation of DNA replication (3); positive regulation of DNA recombination (1); positive regulation of mitochondrial DNA metabolic process (1); positive regulation of meiotic DNA double-strand break formation (1); positive regulation of DNA biosynthetic process (1)
